Organism: Homo sapiens
Source: Harmonizome dataset TargetScan Predicted Conserved microRNA Targets
Set type: microRNA
Association: target gene-microRNA associations predicted using conserved miRNA seed sequences
Measurement: association by computational motif search

Genes (665):
ZDHHC20, CCDC117, WDR47, U2AF2, RALA, DBI, SPTBN1, SDF4, CLIP4, LRRC4B, ANKH, UQCRB, ARHGAP42, HECA, NFAT5, CECR2, NOTUM, BEND7, NTF3, MOSPD1, UBE2A, MIER1, PREX1, LACTB2, MAB21L2,
SRI, LEF1, RHOT1, NFKB1, ME1, NR3C2, TCAF1, MYCN, ADGRB3, SETD2, OAZ1, PRRC1, NCOA5, MECP2, RGPD4, RGPD8, EPHA3, TOLLIP, LRRTM3, CEP120, DDIT4, ACTN4, GCC2, PPARG, C8orf34,
POPDC1, CCNA2, BTC, IVNS1ABP, METAP1, SON, ACSL6, CCNB1, ANKRD10, IGSF11, BTG2, ARID2, PRKCI, ANAPC1, PRPF40A, BTG3, HMGN2, TLK2, RETREG1, FCGR2B, CSNK1E, RMND5A, TOR1AIP1, CELF1, MKRN2,
CBX3, MAPK6, KLHL36, TMEM135, PIAS3, MAML1, FOXA1, SREK1, CCNT2, GPR155, C6orf89, NAA15, RPS6KA6, HTR4, CCP110, RHOBTB1, MAST3, SPOCK3, RAB1A, STYX, TCEAL8, IRS1, FAM114A1, MIDEAS, TAF4,
THSD7A, CNIH1, TUT7, NIPA2, PPP1R27, TMF1, ATXN2, PIGX, U2SURP, MEIS2, FAM135A, CHD9, RESF1, FZD7, ATXN2L, TCF12, KLF15, SERTAD4, BCL2L2, PIAS1, EGR1, PARP8, FAM13B, POLR2H, RALGPS1,
GABPA, UBE4A, TTC13, ABHD2, DLGAP2, ZNF654, MRPS23, ACAP2, CDC42BPB, PROM1, PITX2, MKLN1, BAZ2B, ILF3, SEC61A2, MAFB, GNA13, CRACD, NRXN1, ANP32B, KCNJ3, TXLNG, SOX5, KHSRP, SFMBT2,
CHTOP, MMUT, AHSA2P, RRAGD, ZFTA, SOX18, SH3BGRL, FAM193B, TXNDC15, PXDN, LMX1A, PPP4R4, LRIG1, ZNF608, ASCL1, PAIP2B, CAV1, MATR3, NAV3, ATXN7, RGS7BP, ZDHHC21, DMC1, ARMCX3, MBNL2,
NOVA1, GNPTAB, SLC6A14, SUPT7L, TCF24, ADK, ZCCHC10, UBQLN2, CDH17, LYSMD4, SLC24A3, HMBOX1, GRB10, CAMSAP2, ASXL2, JARID2, FLT1, NEGR1, OSBPL2, LARP4, SEMA3C, XPNPEP3, FGF5, FLYWCH2, LRP1B,
TTC39C, FLVCR2, ZNF395, TMED7, EP300, ZBTB11, MAGT1, SPAG9, HIVEP2, TRPC1, TOMM20, NEDD4L, KLF9, PDCD6, LHX2, S1PR1, TMEM255A, TRA2B, PPP1R2, DSTN, RIMS1, ZCCHC14, LSAMP, HNRNPDL, CNR1,
FAXC, ZCCHC8, DIS3, ZSWIM6, ELOA, BOD1L1, MTF1, PLEKHA8, ADAMTS17, JAZF1, TOP2A, GLYATL3, ARL6IP6, PRDM1, KITLG, SRSF3, PAPOLG, GTF2E2, PRNP, ETF1, DLG5, PIGW, SLC1A3, SESTD1, SERBP1,
PPP5C, CYP3A4, NUDT21, FOXG1, REV3L, USP25, GPD2, RGMB, KRIT1, RAB2A, GATAD1, ZNF503, BRD1, DIP2B, YME1L1, ARCN1, SMOC2, SMAD1, TNKS2, CPSF6, GK, FAM133A, DVL3, MKX, SECISBP2L,
GJC1, BMI1, NAP1L1, PLPP5, TADA1, PRKAG2, NEFM, ADARB1, CEP350, COMMD3-BMI1, ELL2, MAPRE1, PTPRG, MAML3, FMNL2, LRRC8D, CLEC4D, FZD3, CNTLN, PEX11B, HOXB3, CACNA2D3, MCC, RAB11A, VDR,
RAB6B, CDS1, CADM1, FLRT3, GSE1, SERINC5, TIMM17A, STAT3, EEA1, RYR3, GRIP1, PSMG1, SEL1L3, CD81, HEATR1, ADAMTS9, CELF3, TIFAB, IL11, UBE2D2, CDIN1, LRP2, SOX14, DOCK2, RASSF8,
ZFYVE26, C6orf120, BRD3, LY75, PGCKA1, DDX5, SMCHD1, SH2D1A, OSR1, ANKIB1, SLC7A8, MATN1, HYCC1, PPHLN1, PROSER1, PCLO, BAX, CAB39, MEX3D, IL7, REEP5, PPM1L, VPS26A, PRKAA1, KLHDC10,
LRRC56, UGDH, ADAMTS1, MGAT4B, ZC3H6, SLC30A5, EIF4H, CLCA2, OTUD6B, FAM76B, IPMK, RIC1, RHOBTB3, IGSF3, RAI14, NOL4, RFC5, CHURC1, TAOK3, DUSP7, AUTS2, TNS1, UBE2K, CSNK1D, CHD5,
RAB7A, N4BP2, FAT4, SP3, CELF5, TM9SF3, KCMF1, CCNG2, TNRC6C, CEP19, EPDR1, HOXB8, MPRIP, PLCXD3, DLG3, INSM1, SAMTOR, NFYB, ANGEL2, PTGFRN, ATAD2, PDE4D, TNFRSF19, HLTF, RPGRIP1L,
RHOQ, PRELID3B, METTL8, ZFPM2, BCL2L13, GAS7, WIPF1, RIC8B, MBNL1, ATG13, ANAPC16, MBLAC2, NLK, PPP2R5E, ZEB2, BICRAL, NHLH2, BTF3L4, STT3A, ETV1, NOTCH2, XIAP, WASF2, PPP3R1, TMX3,
CDK6, HDAC4, CCNY, CLCN5, ZIC1, LCP1, IRF1, ZFR, SIK1, NDC1, NACC2, DCUN1D3, ALS2, DOT1L, PKD2, MBD2, TFAP2A, PEX3, SIX4, IGF2BP3, DIAPH2, SIPA1L2, PLAT, ACSL3, CCDC89,
ZMIZ1, SPCS2, IPO11, CISD2, STX7, PHTF2, KCNG3, C4orf46, BRWD1, ZFHX3, PPP2CA, OTX2, HOMER1, GNAI3, KPNA4, TBC1D12, MTPN, ZNF322, NUP50, CRPPA, RFXAP, DPH6, INTS6, GULP1, CTDSPL2,
ZNF200, ZNF148, PPARGC1B, YIPF5, MAP2K4, HNRNPA3, FLRT2, ZBTB44, ENPEP, TMCC3, MTDH, TRAK2, DUSP9, KAT6A, FIGN, CD274, ARHGEF6, CLCN4, STAG2, C9orf40, ARHGEF3, GOLGA3, BLOC1S2, SELENOT, CAPN7,
KDM5A, TENM1, CREBZF, MYO10, MTMR6, EIF2S2, KCNN3, PHF21A, ANKRD17, CTCFL, HNRNPA2B1, LIMS1, SCD5, ELAVL1, ACVR2A, SOX11, THRAP3, PAXBP1, ZNF518B, TNKS, KLF3, ALG9, L3MBTL4, BCL9, MIER3,
TFDP2, C2CD2, PTPRJ, PTCH1, CD44, OSBPL11, IKZF1, PRDM10, MTCL2, PTCD3, SCN1A, SLC7A11, BCLAF3, EXOC5, CSNK1G1, INTS2, ZFAND5, SYNCRIP, ARHGAP26, CUX1, IPO5, TRAM2, ZBTB21, LPP, ANKRD22,
FRS2, TGFB2, PARM1, TMTC1, SHISA2, BRWD3, ZMYND11, PTP4A1, TSHZ2, SETD1B, SRCIN1, MIMS1, IKZF2, PHLDA1, MTPAP, DYNC1LI2, TNRC6B, VAPA, LPIN1, SCN3A, SLC23A2, USP46, C11orf87, PHIP, G6PC1,
RSBN1, PBX2, ULK2, ONECUT2, MAST4, ABCA5, ZBTB34, HBEGF, SLC31A1, GOPC, ATXN7L1, MAFG, MYT1L, SYT4, E2F3, DOCK3, ATP6V0A2, SLC5A3, KCNQ5, SLC25A30, FBXO32, CHD7, UBASH3B, KMT2C, TOR1AIP2,
GATAD2B, RAB8B, NCOA1, FRMPD4, FAM53B, FNDC3B, PCGF3, GPCPD1, MYO5A, FAM168B, DSC3, QKI, IL6ST, RUNX1T1, MTMR3, CACUL1, DDHD1, MCTP2, ZBTB39, IGF1, ING5, RORA, DCUN1D5, DCTN5, DCP1A,
ZNF831, DENND1B, MAF, CPLX2, ITIH5, SREK1IP1, MAP4K4, NUS1, MGAT4A, THRB, SHANK2, TNPO1, CCDC71L, HS2ST1, SMAD4, ACVR2B, GLIPR1, LCOR, KLHL3, PCNX1, STRN, CCDC50, BCL11B, DNAJC3, GDNF,
AP1S3, USP37, PDE5A, CAPRIN1, PURB, TEAD1, KPNA1, PRTG, ARK2N, TCF4, C1orf21, LIFR, MED1, MED12L, NFIA

Gene list: hsa-miR-559
microRNA 559. microRNAs (miRNAs) are short (20-24 nt) non-coding RNAs that are involved in post-transcriptional regulation of gene expression in multicellular organisms by affecting both the stability and translation of mRNAs. miRNAs are transcribed by RNA polymerase II as part of capped and polyadenylated primary transcripts (pri-miRNAs) that can be either protein-coding or non-coding. The primary transcript is cleaved by the Drosha ribonuclease III enzyme to produce an approximately 70-nt stem-loop precursor miRNA (pre-miRNA), which is further cleaved by the cytoplasmic Dicer ribonuclease to generate the mature miRNA and antisense miRNA star (miRNA*) products. The mature miRNA is incorporated into a RNA-induced silencing complex (RISC), which recognizes target mRNAs through imperfect base pairing with the miRNA and most commonly results in translational inhibition or destabilization of the target mRNA. The RefSeq represents the predicted microRNA stem-loop. [provided by RefSeq, Sep 2009] (NCBI Entrez Gene Database, 693144)
Link: http://www.targetscan.org/cgi-bin/targetscan/vert_70/targetscan.cgi?mirg=hsa-miR-559
